Transcription factor: ZNF763 (zinc finger protein 763)
Species: Homo sapiens
Database: ChEA3 tissue library, upper GI
Content: genes co-expressed with the factor in samples of this tissue

Co-expressed genes (300):
AC019050.1, GOLGA6L11P, RPL23AP75, RPL23AP38, AL031664.1, TCEA1P4, GP6, RP11-358N4.3, CES5AP1, SPINK14, RP13-16H11.9, RPS7P9, RP11-959F10.4, DYNLT3P1, DCLRE1CP1, RP11-444B24.2, HNRNPA1P39, AC098828.3, CLIC1P1, RPL23AP29, S100G, RP5-849H19.2, PPIAP21, CROCCP4, APLN,
STX16-NPEPL1, AP004290.1, SLC25A52, CTD-2528L19.4, RP11-551L14.7, OR7E55P, RPS20P33, RP11-3K24.3, RP11-257K9.8, RP11-342A23.1, AC007000.10, CA4, COX6B1P3, CTD-2501B8.5, CTD-2571L23.9, RP11-471G13.5, AC008746.5, WSCD1, RP11-133N21.7, GAGE12E, RP11-934B9.3, RPS20P21, PHYHIP, RP11-667M19.9, THPO,
KB-1907C4.2, LEFTY2, PPIAP23, TBXA2R, AC009237.11, SNRPCP10, SNRPCP11, CTD-2108O9.4, BCLAF1P2, KRT17P7, GJA4, TUBB3P1, H2AZP4, RP11-631M21.7, STAC, ZNF735, OR7E109P, ODAD2P1, RP1-308E4.1, TVP23CP1, RP1-140J1.4, RPS12P24, RPS15AP24, AF186192.5, RPL5P35,
RPS3AP29, BTNL9, ECSCR, LNP1, RP11-287J9.1, TMSB10P1, RP11-267J23.4, EEF1A1P1, CTD-2248H3.1, TMEM44, CLEC4GP1, FBXO10, ELOBP4, KRT17P5, SLC38A8, CLDN5, NPM1P50, DUTP6, RP1-159M24.1, PRND, SETP6, RP11-367O10.1, MTND4P6, NDUFAF4P1, ABI3,
MROH2A, CDH5, PDCL3P5, TOMM20P4, RPL21P32, H3C1, ELOCP32, ESAM, KRT17P4, IL12RB2, RPL17P51, TNFSF10, RP11-570J4.1, VSIR, CD93, SLC25A15P3, PCDH12, PRKX, RP11-30K9.1, PPP4R4, CXCL6, SNN, PTMAP3, RP11-382H24.2, LY6H,
PRR29, PAPOLG, RP11-309L24.6, DOC2GP, RP11-2H8.4, GRP, TPTE, RP11-693N9.2, MYBPHL, MFNG, SPATA2L, PPIG, ICAM2, MTND2P29, DCT, KHDC1, CPNE8, NFE2L3P1, RP11-168J18.6, CHIT1, RPL6P29, HOXD8, SPHKAP, KRT8P10, RP11-651P23.2,
HTR2C, CEP295, CRHR2, RP4-576H24.2, CLCNKA, ECEL1P1, FLT4, PIK3R6, RPL12P20, DRD2, POM121L9P, RP11-662B19.1, CHRNA1, DERL2, MTCYBP32, RP11-411B10.4, STX8P1, LINGO3, CTD-2207O23.10, ZNF35, SWT1, CD34, IGFBP3, RP1-7G5.5, GPIHBP1,
AC010522.1, ADCY4, OXGR1, CHEK2, CTD-2179L22.1, PIGA, KRT18P40, RP11-157K17.5, RPE65, RP11-367E12.4, IGHV3-52, AKR1C5P, ARL5AP4, RP11-481H12.1, SLC25A38P1, SOX18, KRT72, ELK2AP, GRPEL2P2, KB-1592A4.16, SYNDIG1, KRASP1, DYNC1I2P1, AC087762.1, UBE2Q2P10,
CTD-2355J17.2, COTL1P2, RP11-125H8.1, CTB-158E9.2, RP11-5A11.2, ATP5MC2P4, RP11-510P12.1, CICP19, BTBD18, TUBBP2, MTND1P3, RP11-170N16.1, ZNF823, NKAIN2, DEPP1, MTND2P26, GPAA1P1, SEPHS1P4, ALG1L7P, FXYD4, ZBTB12BP, GMCL1P2, IGFBP1, SLC26A4, RBMXP4,
CHST1, FTH1P11, MANSC1, OTUD4P1, USP17L2, RGS7, CTD-2666L21.3, RP11-759L5.2, WDR87, RAMP2, AC005041.11, BEX5, BNIP5, NPB, GNMT, EDN1, IGLC7, IL34, FBXL21P, MGAT4A, NOTCH4, RP11-204C16.4, PFN1P1, KCNA2, PIN4P1,
TMEM200A, C5orf15, GFOD1, RP3-520B18.1, RP11-365O16.5, RPS6KA2, GRB7, TEX101, RP11-157J24.1, LYSMD1, PTPN7, TMEM71, RP4-701O16.5, CAMTA1, FBXW2, CLIC3, XPOTP1, SHANK3, USP46, PLEKHG5, GPRASP3P1, RPL5P26, TDRD9, JTBP1, CH17-184J24.1,
SERPINH1P1, LINC00265-2P, ADAM1A, HELT, CPA2, PTPN5, ZNF526, DACT2, BP-2168N6.3, RPL23AP89, FABP3, NANOGNBP2, DEFB1, KDR, IGHV4-28, TTLL4, GRK6, RP11-22B23.1, RP11-162G10.1, SNX4, RALBP1, PTPRM, ZBTB39, SIGLEC15, ZFYVE16
